Cancer cell, Epithelium, Breast Cancer
Homo sapiens, CellMarker 2.0

Cell Ontology: CL:0001064
Papers: Deregulating MYC in a model of HER2+ breast cancer mimics human intertumoral heterogeneity. The Journal of clinical investigation 2019 (PMID 31763993)
Tissue: Epithelium
Condition: Breast Cancer

Marker genes (2):
- ERBB2 (erb-b2 receptor tyrosine kinase 2): reported as HER2; experiment (PMID 31763993)
- KRT19 (keratin 19): reported as CK19; experiment (PMID 31763993)
